Organism: Sus scrofa
Source: Gene Ontology annotations
Aspect: cellular component
Evidence codes: IBA biological aspect of ancestor; IEA electronic annotation

Genes annotated directly (2):
- JPH1 (junctophilin 1): located in, IEA
- TRDN (triadin): is active in, IBA

GO term: junctional sarcoplasmic reticulum membrane
The part of the sarcoplasmic reticulum membrane that contains calcium release channels, is devoted to calcium release and is juxtaposed to transverse tubule membrane. The junctional sarcoplasmic reticulum membrane consists of the junctional region of the terminal cisterna membrane.
Identifier: GO:0014701
Parent terms: is a sarcoplasmic reticulum membrane
